# neutrophil migration

Organism: Gallus gallus
Source: Gene Ontology annotations
Aspect: biological process
Evidence codes: IEA electronic annotation

The movement of a neutrophil within or between different tissues and organs of the body.

Genes annotated directly: involved in, IEA (5):
- ITGB2 (integrin subunit beta 2)
- EMP2 (epithelial membrane protein 2)
- IRAK4 (interleukin 1 receptor associated kinase 4)
- DAPK2 (death associated protein kinase 2)
- JAGN1 (jagunal homolog 1)

Further genes annotated to more specific terms (19):
PECAM1, IL8L1, CATH1, DPEP1, LGALS3, PIKFYVE, TSTD1, TGFB2, CXCL13, SYK, CXCL13L3, GBF1, EDN2, BSG, IL8L2, CXCRL, EDN3, A0A8V0ZS95, A0A8V0XMR8

Identifier: GO:1990266
Parent terms: is a granulocyte migration
Child terms with annotated genes: neutrophil chemotaxis (19); neutrophil extravasation (1)
